Organism: Homo sapiens
Source: TFLink, small-scale evidence

Targets (2):
- MYC (MYC proto-oncogene, bHLH transcription factor): inferred by curator [TRRUST]; PMID 22545246, 29087512
- NFKB1 (nuclear factor kappa B subunit 1): inferred by curator [TRRUST]; PMID 19183244, 29087512

Transcription factor: SRSF1 (serine and arginine rich splicing factor 1)
